# hsa-miR-511-5p

Organism: Homo sapiens
Source: DIANA-TarBase v9

Targets supported by Chimeric fragments (1):
DCAF10

Targets supported by HITS-CLIP (9):
PDXK RTRAF LRIG1 BAG1 SLC9A1 FN1 MYH9 LAMB1 BHLHE40

Targets supported by PAR-CLIP (50):
HNRNPK STXBP1 FEM1B ADNP PSMA2 HSPA5 C5orf24 KIT AKT3 HNRNPH1 STAG2 KCMF1 YTHDF2 ATF1 BTG2 PLCG2 MOAP1 H1-0 H3C14 USP12 CHEK1 H1-2 ASH1L EEF1A1 KLHL7
KLHL15 LIN7C TAOK1 RCAN1 LINGO1 PI4KA G2E3 RARA CCNB1 FIGNL1 RPL13A STIM2 RFX7 SMC1A RAB11A NRXN3 TMCC1 RPS4X NAP1L1 GATAD2B MATR3 BBS10 EIF4G2 ATL1 EIF4G1
